Organism: Rattus norvegicus
Source: miEAA, GO Annotations indirect mature

microRNAs (9):
rno-miR-132-3p rno-miR-144-3p rno-miR-21-3p rno-miR-21-5p rno-miR-212-3p rno-miR-216a-5p rno-miR-26a-5p rno-miR-26b-5p rno-miR-351-5p

microRNA set: regulation of cellular component size (GO:0032535)
